MBD3 (methyl-CpG binding domain protein 3)
Homo sapiens, ChEA3 tissue library, all tissues

Content: genes co-expressed with the factor in samples of this tissue

Co-expressed genes (300):
THOP1, NELFB, ZNF768, SCAF1, ATAD3A, BTBD2, CENPB, FBXL19, LONP1, U2AF2, MAZ, TRIM28, LMNB2, NACC1, KHSRP, SBF1, STRN4, INTS1, SF3A2, RANGAP1, SENP3, LRP3, DVL1, TMEM259, SCRIB,
DUS1L, TAOK2, TMEM250, AKT1S1, CTB-50L17.10, CLUH, SLC4A2, H2AX, STK11, NCLN, PES1, DDX54, IRAK1, SLC25A10, CAPN15, ANAPC2, SYMPK, EPN1, ZNF598, IRF2BP1, PPP1R14B, MYBBP1A, UBE2S, ZNF865, ATAD3B,
AP3D1, KLF16, MLLT1, RNF40, ERF, POLRMT, STUB1, CARM1, MAP2K2, RNF187, ATP13A1, PTBP1, ZC3H7B, LRFN4, B4GALT2, GNB2, GIPC1, PKN1, PRPF19, E2F1, CDT1, DAPK3, UPF1, UBE2M, PTPA,
PPP1R12C, PRRC2A, DHX37, PHRF1, SMG5, REXO1, OGFR, MTA1, ZNF787, ZNF358, EEF2, DCAF15, SRRT, TRAF7, CIC, POLD1, HNRNPUL1, BAG6, ZNF205, CSNK1G2, AKT1, PPP6R1, ARFGAP1, VARS1, INO80E,
FBXL6, HNRNPL, SPINDOC, ALYREF, EIF3B, TOMM40, SNAPC4, TRMT61A, HCFC1, RBM42, ZMYND19, ATN1, MRPL12, CTDNEP1, CHERP, CDK16, RAB35, REPIN1, SDF4, FBXW5, PLEKHM2, MYBL2, SLC27A4, LRRC14, GATAD2A,
CDC34, PTOV1, FBRSL1, PRR12, SNRNP70, LRRC45, ISOC2, FASTK, RAB11FIP3, FAAP100, SH3GLB2, SETD1A, PSMD3, KIAA2013, WIZ, LZTS2, GSK3A, INPPL1, MOGS, SGTA, SART1, XAB2, ATXN7L3, AMDHD2, SRM,
CPTP, NCOR2, BCAR1, TCF3, KDM5C, USF2, GTPBP6, BAX, TMEM129, GPS1, ZNF777, RAVER1, SLC38A10, ZBTB12, TTLL12, NOC2L, TNPO2, GIT1, RPS6KA4, ZDHHC8, SYDE1, JMJD8, TELO2, RFNG, CCAR2,
GPAA1, PTPN23, CSNK1E, CLCN7, PRKCSH, BRF1, MXD4, PTMS, EIF4G1, CAPNS1, APH1A, TBC1D10B, CDC37, SZRD1, DNM2, RPUSD1, SH3GL1, WDR5, AGAP3, DAZAP1, ABHD17A, NPLOC4, CNOT3, GCN1, STK25,
PIK3R2, PPP5C, PKMYT1, UBTF, INCENP, ACAP3, SMPD4, CD81, CHTF18, BSG, RHOT2, PNPLA6, PGAM5, ILF3, PTGES2, NEURL4, ZNF282, RAC3, EEF1D, INF2, PIGQ, KLC2, NDOR1, CEP170B, LMF2,
PROSER2, TONSL, RECQL4, CPSF1, CLPTM1, SAPCD2, PIP5K1C, UBA1, HGS, SLC2A4RG, DOT1L, PKD1P1, CDC42EP1, ANKRD52, RRP1, MRPL4, FOXM1, PAQR4, MIB2, MAP2K7, SCAMP4, ATXN2L, MTA2, HSF1, TBC1D9B,
TEDC1, C8orf82, CACTIN, TRIP6, GFER, PCNX3, KAT2A, KIF1C, LRRC59, MGAT4B, ADAM15, AP1B1, TNRC18, ESRRA, USP5, ARHGDIA, NT5DC2, PKN3, TMUB1, RRP7A, RNF126, CLN6, KCTD17, CCDC85B, SELENON,
SLC25A1, PELP1, CAD, HDGF, TAF6L, NIBAN2, ACTN4, RP11-958N24.1, CD151, TPRN, ALDH16A1, KMT2B, GAS2L1, HIRA, AKT2, SCYL1, RAB1B, SEC61A1, TSSK5P, PPAN, RAI1, CLASRP, GANAB, LLGL1, MLST8
